# ZNF594 (zinc finger protein 594)

Organism: Homo sapiens
Source: ChEA3 tissue library, lung
Content: genes co-expressed with the factor in samples of this tissue

Co-expressed genes (300):
RAD1, PTCD3, NUP43, RP11-33B1.1, THUMPD2, KHDC4, ST7L, DDX12P, RRP7BP, DNAH14, ANAPC7, DAP3, WDR70, ACTR3B, AURKB, AC005307.3, RTEL1, CALR3, KIF4B, OR10AE3P, LRPPRC, CDCA3, DBF4B, MAGOHB, RBM15,
IGF2BP3, PITX3, RP11-474G23.1, RP11-49P4.7, TROAP, HELLS, POLQ, AFG2A, EXOSC3, RP11-109L13.5, RBM39, AC145212.1, SACK1D, THADA, CTD-2139B15.1, PMS2, CCDC142, H2BC13, VAX2, RPS6KB2, RP11-475E11.9, PUS7, NOM1, CEP128, SRBD1,
ABCC11, OR8B9P, GJB7, HJURP, NCOR1, AC006538.4, H2BC7, DHX37, CTB-60B18.22, MYO19, ADGRF3, IFT80, H2BC15, ATR, CEP295, RP11-22B23.1, NUP155, GPHN, L3MBTL1, RCC1, UNCX, HAPLN2, WDR4, QTRT1, DAMA-236L13.20,
TCHH, PMS2P4, FANCA, RAD51AP1, SYCP2L, BOLA2P1, AC006486.9, H4C16, CHTF18, H2AC11, AGBL3, CTB-14A14.2, AF131216.1, XRCC2, XYLB, RP11-941H19.2, CDCA2, H3C8, NEU3, RP5-862P8.3, RP11-849H4.2, ZNRF2P3, SPICE1, GBX2, PRKDC,
PMS2P1, CT62, H2AC10P, MORN1, CROCCP2, RNGTT, RBM19, KLF2P3, GFM1, SPC24, PAX3, MECR, BRME1, RRM2, ZNF2, ZC3HAV1L, ZYG11A, ARMH4, LRCH3, MYBBP1A, TEX10, ARHGEF39, RFC5, ZNF180, CIP2A,
ATXN7L2, RNF216, ZCCHC4, BUB1, HOXD11, H2AC3P, SRSF10, SMG5, HCG4P5, CCDC18, RP11-96L14.8, TEKT4P2, AC018712.2, TAF2, RAD54L, DDX27, LNP1, PYGL, EZH2, ACAD9, PPAN, PPAT, PUS1, NBPF1, DNAAF19,
EDRF1, DIAPH3, AC004987.10, AC141586.5, PPP6R3, ZNF586, CHEK1, VSIG8, IQGAP3, MSH5, TAF13, CTPS1, KCTD13, ZNF280C, ZNF852, AC027612.6, RP11-77K12.1, NUP35, NOP2, ZNF786, SLC4A7, CCDC150, USP39, LTO1, MELK,
EMG1, GARIN2, UFSP1, H3C10, RMND1, MTF2, PHOSPHO2, AJM1, IPO11, POLR2D, FAHD2A, H4C8, RP11-446E24.4, SRSF2, SUV39H2, MRPS30, ERCC6L, DNMT1, RBM14-RBM4, CCDC138, TSLIG2, H2BC4, RBM28, DDN, FBF1,
DDX52, MAP3K14, SMYD4, ZNF112, ZBTB35, PIBF1, CEP152, FBXO47, DDX31, ZNF207, C21orf58, PHF20, APLF, GCFC2, MED31, RP1-169K13.3, TRIM37, WDR3, NUP88, NOL9, DNAJC2, H4C3, WWOX, NOP58, MNAT1,
AUNIP, KCNK15, RP1-34B20.21, FAM133B, HNRNPA2B1, FANCB, METTL2B, USP45, H2BC8, CFAP418, GARIN5A, UBE2C, BTBD18, C19orf81, L3HYPDH, RP11-196G11.1, RP11-977G19.10, KCNH6, PGBD1, DCUN1D4, ZNF451, THOC2, CLNS1A, DNAJC11, ANKRD63,
PSMD1, APTX, MCM10, MSH2, TRMT11, RP11-1021N1.1, SEMA4D, ITFG2, RXYLT1, SLC7A13, SPC25, RP3-449O17.1, UBR4, CDC6, CACTIN, SLC9B1, CCDC137, BRIP1, C5orf34, NABP1, FAM161A, RTTN, DBF4, CRH, FOXL2,
PDSS1, FARP2, CTNNBL1, MARCHF7, DDX11, SCN3B, WDR62, NPHP3-ACAD11, FAM222B, RP11-262H14.5, KNTC1, URB1, CEP83, TRAIP, RAD18, SFMBT1, WRN, SPMAP2L, MKLN1, PFKFB1, H4C5, NLRP14, BICD1, EPHA10, KCTD9P4
